# TG(18:1(9Z)/22:5(7Z,10Z,13Z,16Z,19Z)/18:3(9Z,12Z,15Z))

Organism: Homo sapiens
Source: Harmonizome dataset HMDB Metabolites of Enzymes
Set type: metabolite
Association: protein-metabolite associations by manual literature curation
Measurement: association by literature curation

Genes (34):
PNPLA3, MOGAT1, MTTP, PLB1, P4HB, APOE, CD36, PNLIPRP2, CEL, APOA4, CPT2, PNPLA4, CETP, MOGAT2, APOA5, CPT1A, APOA1, CES1, LIPG, APOC3, LIPA, SLC27A1, LPL, CPT1B, PNLIP,
LIPE, MGLL, MOGAT3, LIPF, LIPC, PNLIPRP1, APOB, DGAT1, DGAT2

Link: http://www.hmdb.ca/metabolites/HMDB50254
